Organism: Homo sapiens
Source: DGIdb

Targets (5):
- HDAC1 (histone deacetylase 1): inhibitor; GuideToPharmacology
- HDAC2 (histone deacetylase 2): inhibitor; GuideToPharmacology
- HDAC3 (histone deacetylase 3): inhibitor; GuideToPharmacology
- HDAC6 (histone deacetylase 6): inhibitor; GuideToPharmacology
- HDAC8 (histone deacetylase 8): inhibitor; GuideToPharmacology

Compound: SUPRASTAT
